GO term: dihydroneopterin aldolase activity
Species: Dictyostelium discoideum
Database: Gene Ontology annotations
Description: Catalysis of the reaction: 2-amino-4-hydroxy-6-(D-erythro-1,2,3-trihydroxypropyl)-7,8-dihydropteridine = 2-amino-4-hydroxy-6-hydroxymethyl-7,8-dihydropteridine + glycolaldehyde.
Identifier: GO:0004150
Parent terms: is a aldehyde-lyase activity
Aspect: molecular function
Evidence codes: IEA electronic annotation

Genes annotated directly (1):
- fol1 (dihydro-6-hydroxymethylpterin pyrophosphokinase): enables, IEA
